# Effector memory CD8+ T cell, Spleen, Melanoma

Organism: Mus musculus
Source: CellMarker 2.0
Tissue: Spleen
Condition: Melanoma

Marker genes (2):
- Ifng (interferon gamma): experiment (PMID 34912335)
- Cd8a (CD8 subunit alpha): experiment (PMID 34912335)

Cell Ontology: CL:0000913
Papers: Conditional Deletion of Pdcd1 Identifies the Cell-Intrinsic Action of PD-1 on Functional CD8 T Cell Subsets for Antitumor Efficacy. Frontiers in immunology 2021 (PMID 34912335)
